angiotensin II signaling pathway
Mus musculus, Rat Genome Database Pathway Ontology annotations

Angiotensin II signaling pathways play a critical role in the control of cardiovascular and renal homeostasis. Angiotensin II pathway can also contribute to cardiovascular diseases such as hypertension, atherosclerosis and heart failure.

Identifier: PW:0000244
Parent terms: is a angiotensin signaling pathway
Child terms with annotated genes: angiotensin II signaling pathway via AT1 receptor (16); angiotensin II signaling pathway via AT2 receptor (12)
Evidence codes: ISO sequence orthology; ISS sequence or structural similarity; TAS traceable author statement

Genes annotated directly (11):
- Prkcz (protein kinase C, zeta): ISO PMID:16113073
- Jak2 (Janus kinase 2): ISO PMID:16269269
- Agtr2 (angiotensin II receptor, type 2): ISS PMID:14657020
- Ccl2 (C-C motif chemokine ligand 2): ISS PMID:14684844
- Agt (angiotensinogen): TAS PMID:16141358
- Pla2g6 (phospholipase A2, group VI): ISO PMID:17613534
- Agtr1a (angiotensin II receptor, type 1a): ISO PMID:15590154
- Cma1 (chymase 1, mast cell): ISO PMID:15869764
- Pdpk1 (3-phosphoinositide dependent protein kinase 1): ISS PMID:14585963
- Ace (angiotensin I converting enzyme): ISO PMID:15638741
- Olr1 (oxidized low density lipoprotein (lectin-like) receptor 1): ISS PMID:12661921

Further genes annotated to more specific terms (23):
- Arrb2 (arrestin, beta 2)
- Grk3 (G protein-coupled receptor kinase 3)
- Timp3 (tissue inhibitor of metalloproteinase 3)
- Mtus1 (mitochondrial tumor suppressor 1)
- Dusp1 (dual specificity phosphatase 1)
- Cnksr1 (connector enhancer of kinase suppressor of Ras 1)
- Arrb1 (arrestin, beta 1)
- Rgs2 (regulator of G-protein signaling 2)
- Arap1 (ArfGAP with RhoGAP domain, ankyrin repeat and PH domain 1)
- Erbb3 (erb-b2 receptor tyrosine kinase 3)
- Gnai3 (G protein subunit alpha i3)
- Tyk2 (tyrosine kinase 2)
- Agtrap (angiotensin II, type I receptor-associated protein)
- Gnaq (guanine nucleotide binding protein, alpha q polypeptide)
- Zbtb16 (zinc finger and BTB domain containing 16)
- Grk5 (G protein-coupled receptor kinase 5)
- Gna11 (guanine nucleotide binding protein, alpha 11)
- Gnai2 (G protein subunit alpha i2)
- Grk2 (G protein-coupled receptor kinase 2)
- Slc9a6 (solute carrier family 9 (sodium/hydrogen exchanger), member 6)
- Ptpn6 (protein tyrosine phosphatase, non-receptor type 6)
- Grk6 (G protein-coupled receptor kinase 6)
- Agtr1b (angiotensin II receptor, type 1b)
